Relations of Homo sapiens ATP8A2 in curated interaction databases, through Pathway Commons

ATP8A2 interacts with CNPY3 (BioGRID) [PMID 36966971]; PRC1 (BioGRID) [PMID 31586073]; TMEM30A (IntAct) [PMID 20947505]; TP53 (BioGRID) [PMID 32807901]; UIMC1 (BioGRID) [PMID 17621610]; ZBTB8OS (BioGRID) [PMID 26344197].
ATP8A2 is in a complex with TMEM30A (IntAct) [PMID 14681455, 20947505, 20961850, 21454556, 25315773, 26567335 and 1 more].